Organism: Homo sapiens
Source: GenCC gene-disease validity submissions

Genes (1):
- TUBB3 (tubulin beta 3 class III): strong (autosomal dominant, Illumina) PMID:20829227 PMID:24179174; strong (autosomal dominant, Labcorp Genetics (formerly Invitae)) PMID:20829227; supportive (autosomal dominant, Orphanet) PMID:20829227; strong (autosomal dominant, G2P) PMID:20074521 PMID:20829227; 1 more

Disease: complex cortical dysplasia with other brain malformations 1
Identifier: MONDO:0013541
